HP_ABNORMAL_ELBOW_MORPHOLOGY
Homo sapiens, MSigDB 2026.2.Hs, Human Phenotype Ontology

Abnormal elbow morphology. A structural anomaly of the joint that connects the upper and the lower arm. []

Exact source: HP:0020300

Members (122):
- ABCC6 (ATP binding cassette subfamily C member 6)
- AFF3 (ALF transcription elongation factor 3)
- ALDH3A2 (aldehyde dehydrogenase 3 family member A2)
- AMOTL1 (angiomotin like 1)
- ARID1B (AT-rich interaction domain 1B)
- ASPH (aspartate beta-hydroxylase)
- ASXL1 (ASXL transcriptional regulator 1)
- ATR (ATR checkpoint kinase)
- B3GALT6 (beta-1,3-galactosyltransferase 6)
- B3GAT3 (beta-1,3-glucuronyltransferase 3)
- B4GALT7 (beta-1,4-galactosyltransferase 7)
- BCOR (BCL6 corepressor)
- BMP1 (bone morphogenetic protein 1)
- BPTF (bromodomain PHD finger transcription factor)
- BRAF (B-Raf proto-oncogene, serine/threonine kinase)
- CBL (Cbl proto-oncogene)
- CD96 (CD96 molecule)
- CDC45 (cell division cycle 45)
- CHRNG (cholinergic receptor nicotinic gamma subunit)
- CHST3 (carbohydrate sulfotransferase 3)
- CLCF1 (cardiotrophin like cytokine factor 1)
- CLCN3 (Cl-/H+ antiporter 3)
- COL1A1 (collagen type I alpha 1 chain)
- COL27A1 (collagen type XXVII alpha 1 chain)
- COL5A1 (collagen type V alpha 1 chain)
- COL5A2 (collagen type V alpha 2 chain)
- COL9A1 (collagen type IX alpha 1 chain)
- COL9A2 (collagen type IX alpha 2 chain)
- COL9A3 (collagen type IX alpha 3 chain)
- CREBBP (CREB binding lysine acetyltransferase)
- CUL4B (cullin 4B)
- CYP26B1 (cytochrome P450 family 26 subfamily B member 1)
- DONSON (DNA replication fork stabilization factor DONSON)
- DVL1 (dishevelled segment polarity protein 1)
- DYNC2LI1 (dynein cytoplasmic 2 light intermediate chain 1)
- ENPP1 (ectonucleotide pyrophosphatase/phosphodiesterase 1)
- EP300 (EP300 lysine acetyltransferase)
- ERCC1 (ERCC excision repair 1, endonuclease non-catalytic subunit)
- ERI1 (exoribonuclease 1)
- EVC (EvC ciliary complex subunit 1)
- EVC2 (EvC ciliary complex subunit 2)
- EXOC6B (exocyst complex component 6B)
- EXTL3 (exostosin like glycosyltransferase 3)
- FBXO11 (F-box protein 11)
- FGF9 (fibroblast growth factor 9)
- FGFR1 (fibroblast growth factor receptor 1)
- FGFR2 (fibroblast growth factor receptor 2)
- FLNA (filamin A)
- FZD2 (frizzled class receptor 2)
- GALNS (galactosamine (N-acetyl)-6-sulfatase)
- GDF5 (growth differentiation factor 5)
- GJA1 (gap junction protein alpha 1)
- GLI1 (GLI family zinc finger 1)
- GNPNAT1 (glucosamine-phosphate N-acetyltransferase 1)
- GPC6 (glypican 6)
- GRB10 (growth factor receptor bound protein 10)
- GSC (goosecoid homeobox)
- HEATR3 (HEAT repeat containing 3)
- IDH1 (isocitrate dehydrogenase (NADP(+)) 1)
- IDH2 (isocitrate dehydrogenase (NADP(+)) 2)
- IFITM5 (interferon induced transmembrane protein 5)
- IL6ST (interleukin 6 cytokine family signal transducer)
- KDM5C (lysine demethylase 5C)
- KIF22 (kinesin family member 22)
- KLC4 (kinesin light chain 4)
- KRAS (KRas proto-oncogene, GTPase)
- L1CAM (L1 cell adhesion molecule)
- LARS2 (leucyl-tRNA synthetase 2, mitochondrial)
- LMBRD2 (LMBR1 domain containing 2)
- LMX1B (LIM homeobox transcription factor 1 beta)
- LZTR1 (leucine zipper like post translational regulator 1)
- MAP2K1 (mitogen-activated protein kinase kinase 1)
- MAP2K2 (mitogen-activated protein kinase kinase 2)
- MAP3K7 (mitogen-activated protein kinase kinase kinase 7)
- MAPK1 (mitogen-activated protein kinase 1)
- MOCS3 (molybdenum cofactor synthesis 3)
- MUSK (muscle associated receptor tyrosine kinase)
- NF1 (neurofibromin 1)
- NIPBL (NIPBL cohesin loading factor)
- NOG (noggin)
- NOTCH2 (notch receptor 2)
- NUP107 (nucleoporin 107)
- PEX1 (peroxisomal biogenesis factor 1)
- PEX2 (peroxisomal biogenesis factor 2)
- PEX5 (peroxisomal biogenesis factor 5)
- POP1 (POP1 ribonuclease P/MRP subunit)
- POR (cytochrome p450 oxidoreductase)
- PPFIA3 (PPFI scaffold protein A3)
- PRG4 (proteoglycan 4)
- PRKACA (protein kinase cAMP-activated catalytic subunit alpha)
- PRKACB (protein kinase cAMP-activated catalytic subunit beta)
- PRKAR1A (protein kinase cAMP-dependent type I regulatory subunit alpha)
- PRMT7 (protein arginine methyltransferase 7)
- PSMD12 (proteasome 26S subunit, non-ATPase 12)
- PTBP1 (polypyrimidine tract binding protein 1)
- PTDSS1 (phosphatidylserine synthase 1)
- PTH1R (parathyroid hormone 1 receptor)
- PTPN11 (protein tyrosine phosphatase non-receptor type 11)
- RAF1 (Raf-1 proto-oncogene, serine/threonine kinase)
- RNU4ATAC (RNA, U4atac small nuclear)
- ROR2 (ROR family WNT receptor 2)
- RSPRY1 (ring finger and SPRY domain containing 1)
- SCARF2 (scavenger receptor class F member 2)
- SFRP4 (secreted frizzled related protein 4)
- SHOC2 (SHOC2 leucine rich repeat scaffold protein)
- SHOX (SHOX homeobox)
- SIL1 (SIL1 nucleotide exchange factor)
- SKI (SKI proto-oncogene)
- SLC13A1 (solute carrier family 13 member 1)
- SLC39A13 (solute carrier family 39 member 13)
- SOS1 (SOS Ras/Rac guanine nucleotide exchange factor 1)
- SOX9 (SRY-box transcription factor 9)
- SPRED2 (sprouty related EVH1 domain containing 2)
- SRCAP (Snf2 related CREBBP activator protein)
- SRY (sex determining region Y)
- TBX15 (T-box transcription factor 15)
- TUBB3 (tubulin beta 3 class III)
- VPS13B (vacuolar protein sorting 13 homolog B)
- WDR11 (WD repeat domain 11)
- WNT4 (Wnt family member 4)
- WNT5A (Wnt family member 5A)
- WNT7A (Wnt family member 7A)
